Transcription factor: ZNF836 (zinc finger protein 836)
Species: Homo sapiens
Database: ChEA3 tissue library, colon
Content: genes co-expressed with the factor in samples of this tissue

Co-expressed genes (300):
NTNG1, NPAT, NOG, VRK3, PDCL, METTL25, RNF181, UQCR10, WDR20, RNASEL, BOLA2B, OCIAD2, SUMF1, SENP8, CRBN, LRRC37A5P, NCBP2AS2, TZMP1, TPM3P1, RPS15AP6, ARV1, MAIP1, DPH6, CNGA1, NUDT8,
CHMP2B, IGKV1-12, SMUG1, TMEM126A, IL32, CLYBL, ING2, ZNF420, IKBKB, SNAPC5, LEMD3, RWDD3, PRRT3, CSTF1, SIK3, CIB1, CLVS1, RP5-862P8.3, HSD17B10, SPSB1, RP11-1021N1.1, MGST2, MYL12B, SMIM22, XYLB,
GAPDHP2, MED31, C11orf52, HEATR3, PLA2G10, CTB-134H23.3, ZMAT5, IMP3, WDR48, DHRS7B, EFNA4, ZSWIM4, CKLF, TMX2-CTNND1, SLC66A3, SCGB2A1, COX7A2, ATP6V1G1, DPP3, RPL36AL, SPTSSA, ZBTB49, RP11-16L9.1, TIMM10B, ACOX3,
POLE4, RP11-154D6.2, POGLUT1, CTDSPL2, ACBD3, RP5-878I13.1, SPDEF, C19orf25, SHLD3, DYNLT2B, DHRSX, GFOD1, MRPL32, NDUFB4P1, DUSP28, KIAA0513, C5orf15, PMS2P7, BLNK, AGTRAP, TEFM, ATP5PO, MAP10, SNAP23P1, TSLIG2,
HMGN5, KRT8P32, C9orf85, NDUFC1, TLDC2, FBXL17, THAP7, ACTR3C, CD58, TUBAL3, KRT18P31, ABCC6P1, R3HCC1L, C1QTNF12, ANXA2P2, C15orf61, AGK, CTD-2013N17.1, ESPNP, BCL2L2-PABPN1, CREB3L4, ABI3, CLEC16A, GDAP2, PTGER2,
RP11-567M21.3, ZNF69, ZNF43, SPATC1L, TMA16, IFI27L2, RNF121, MRPS6, PRR34, DHRS7, RP11-599B13.6, IER3IP1, FBXO21, LRRC47, MESD, GDPD2, MIXL1, AP000687.1, IL9R, DEGS2, OCEL1, RP11-111K18.1, PRMT7, AC096664.1, HGH1,
GGT6, CH17-270A2.2, SSBP2, IL31RA, ZFP3, MSS51, ZDHHC4, TMEM238L, IL2RG, SMIM11B, SMPDL3A, MRPS18C, RAB19, BCKDHA, IGHMBP2, NCK1, FAAH, ERICH1, XXBAC-BPG248L24.12, PCDH19, CNFN, NDUFB2, HINT2, SMIM12, PIP4P2,
MED30, TFF3, DEDD, CCDC170, RPP25, ANXA2P1, COX7B, RNF130, LRRC4C, GOSR1, WDFY1, SUSD1, GIMAP1, ATG5, COX6B2, UBA3, COX16, MPZL3, AC006509.7, IDNK, ACAA2, HSD17B1, CARF, LYPD4, IGKV1-33,
SDHAP1, TOR1A, MARK2, NALF1, HAGH, RP11-113I24.1, RABAC1, XXBAC-BPG181M17.5, APOBEC3D, BST1, AIF1, ZNF397, TMED9, TMEM25, RBM45, SIGLEC11, GOLGA2P10, GAPDHP58, MED29, SHPK, FDX1, CFAP68, HIC1, KRT84, ELP3,
EEF1A1P24, BCL2L10, PPM1N, GTF2H1, RP11-25H11.1, CXorf38, TCEA1, ZXDA, GLRX3, CDC123, GAPDHP40, EPDR1, KRTCAP2, SUCLA2, CTA-351J1.1, CIDECP1, TAF1B, SCFD1, C2orf68, RMDN2, PIP5KL1, AIG1, PSMG2, PCDHA5, ABRAXAS2,
AC024560.3, HSP90AB3P, RP11-80H18.3, RPSAP48, LGMN, TRBV9, PPIC, ZNF155, LSM2, ZNF273, GAPDHP63, MPC1, SPIN2B, PCMT1, RP11-540D14.8, RPS15, TYROBP, KRT8P34, BPGM, PIGBOS1, ZMYND12, RP4-569D19.5, LNX1, LPAR5, DTX2P1,
RAB6C-AS1, C8orf88, FKBP1C, YWHAZP4, KRT18P9, SLC35E4, PRIMPOL, PCSK1N, RPL7P59, TSLIG3C, LTC4S, NEUROD2, RPS2P32, COX8A, KRT14, ZNF132, ZDHHC13, TMPRSS4, CWC15, TMEM11, CEP63, TBL2, RP11-43F13.1, ACTL10, UBTFL11
